dTMP kinase activity
Drosophila melanogaster, Gene Ontology annotations

Catalysis of the reaction: dTMP + ATP = dTDP + ADP.

Identifier: GO:0004798
Synonyms: thymidylate kinase activity
Parent terms: is a deoxynucleoside phosphate kinase activity, ATP as phosphate donor
Aspect: molecular function
Evidence codes: IBA biological aspect of ancestor; IDA direct assay; IEA electronic annotation

Genes annotated directly (1):
- CG5757 (uncharacterized protein): enables, IDA PMID:38518117; IEA; IBA
